Phenotype: Aplasia of the nose
Species: Homo sapiens
Database: Human Phenotype Ontology gene annotations
Description: Complete absence of all nasal structures.
Identifier: HP:0009927
Synonyms: Absent nose; Arrhinia; Failure of development of nose; Nasal underdevelopment; Underdevelopment of nose
Parent terms: is a Aplasia/Hypoplasia involving the nose

Genes with this phenotype in their diseases (3):
- TBC1D32 (TBC1 domain family member 32): Alsahan-Harris syndrome (OMIM:621307, 1/7)
- STAG2 (STAG2 cohesin complex component): Holoprosencephaly 13, X-linked (OMIM:301043, 1/12)
- SMCHD1 (structural maintenance of chromosomes flexible hinge domain containing 1): arhinia, choanal atresia, and microphthalmia (OMIM:603457); Hyposmia-nasal and ocular hypoplasia-hypogonadotropic hypogonadism syndrome (ORPHA:2250, very frequent)
